Budd-Chiari syndrome
Rattus norvegicus, Alliance of Genome Resources disease annotations

A hepatic vascular disease that is characterized by a spectrum of disease states, including anatomic abnormalities and hypercoagulable disorders, resulting in hepatic venous outflow occlusion.

Identifier: DOID:11512
Synonyms: BDCHS; Chiari's syndrome; Chiaris syndrome; Chiari syndrome; hepatic vein thrombosis; hepatic venous outflow obstruction
Parent terms: is a syndrome; is a hepatic vascular disease; is a Venous Thrombosis
Evidence codes: IEA electronic annotation

Associated genes (4):
- Apoa1 (apolipoprotein A1): marker via orthology, IEA based on APOA1 (Hsa)
- F5 (coagulation factor V): implicated via orthology, IEA based on F5 (Hsa)
- Jak2 (Janus kinase 2): implicated via orthology, IEA based on JAK2 (Hsa)
- Mthfr (methylenetetrahydrofolate reductase): implicated via orthology, IEA based on MTHFR (Hsa)
